# Brain Diseases

Organism: Homo sapiens
Source: Comparative Toxicogenomics Database

Marker or mechanism genes (25):
- CYP2A6 (cytochrome P450 family 2 subfamily A member 6): PMID 22498344
- OGG1 (8-oxoguanine DNA glycosylase): PMID 24075420
- ALB (albumin): PMID 15923801
- TGFB1 (transforming growth factor beta 1): PMID 29483653
- CDK5R1 (cyclin dependent kinase 5 regulatory subunit 1): PMID 15665076
- APP (amyloid beta precursor protein): PMID 11800653
- CP (ceruloplasmin): PMID 19005224
- LAMC3 (laminin subunit gamma 3): PMID 21572413
- CTC1 (CST telomere replication complex component 1): PMID 22267198
- STAMBP (STAM binding protein): PMID 23542699
- NDUFS4 (NADH:ubiquinone oxidoreductase subunit S4): PMID 24935635
- CXCR2 (C-X-C motif chemokine receptor 2): PMID 35961375
- MAT1A (methionine adenosyltransferase 1A): PMID 8770875
- TYMS (thymidylate synthetase): PMID 20714149
- TSC1 (TSC complex subunit 1): PMID 21062901
- MPO (myeloperoxidase): PMID 23593274
- SLC1A1 (solute carrier family 1 member 1): PMID 22575539
- SLC6A5 (solute carrier family 6 member 5): PMID 25480793
- KCNQ2 (potassium voltage-gated channel subfamily Q member 2): PMID 27602407
- IFNB1 (interferon beta 1): PMID 8615598
- OTC (ornithine transcarbamylase): PMID 8778603
- RNASET2 (ribonuclease T2): PMID 19525954
- TSC2 (TSC complex subunit 2): PMID 21062901
- TREX1 (three prime repair exonuclease 1): PMID 16845398
- SCO1 (synthesis of cytochrome C oxidase 1): PMID 23345593

Therapeutic target genes (2):
- IFNG (interferon gamma): PMID 18282668
- TH (tyrosine hydroxylase): PMID 7842013

Identifier: MESH:D001927
